# Plasma cell, Intestine

Organism: Homo sapiens
Source: CellMarker 2.0
Tissue: Intestine
Condition: normal

Marker genes (3):
- CD19 (CD19 molecule): experiment (PMID 33095260)
- IGHA1 (immunoglobulin heavy constant alpha 1): experiment (PMID 32603654)
- PTPRC (protein tyrosine phosphatase receptor type C): reported as CD45; experiment (PMID 33095260)

Cell Ontology: CL:0000786
Papers: Molecular Pathways of Colon Inflammation Induced by Cancer Immunotherapy. Cell 2020 (PMID 32603654) | Longevity, clonal relationship, and transcriptional program of celiac disease–specific plasma cells. The Journal of experimental medicine 2020 (PMID 33095260)
